Organism: Xenopus tropicalis
Source: Gene Ontology annotations
Aspect: molecular function
Evidence codes: IBA biological aspect of ancestor; IEA electronic annotation

Genes annotated directly (2):
- chst1: enables, IBA
- chst3: enables, IEA

GO term: keratan sulfotransferase activity
Catalysis of the reaction: 3'-phosphoadenosine 5'-phosphosulfate + keratan = adenosine 3',5'-bisphosphate + keratan 6'-sulfate.
Identifier: GO:0045130
Synonyms: keratan sulfate Gal-6-sulfotransferase activity; keratan sulphotransferase activity
Parent terms: is a proteoglycan sulfotransferase activity
